catecholaminergic polymorphic ventricular tachycardia 4
Xenopus tropicalis, Alliance of Genome Resources disease annotations

A catecholaminergic polymorphic ventricular tachycardia that is characterized by autosomal dominant inheritance and has material basis in heterozygous mutation in the CALM1 gene on chromosome 14q32.

Identifier: DOID:0060678
Synonyms: CPVT4; CVPT4
Parent terms: is a catecholaminergic polymorphic ventricular tachycardia
Evidence codes: IEA electronic annotation

Associated genes (2):
- calm1 (calmodulin 1 (phosphorylase kinase, delta)): implicated via orthology, IEA based on CALM1 (Hsa)
- calm2 (calmodulin 2 (phosphorylase kinase, delta)): implicated via orthology, IEA based on CALM1 (Hsa)
